DNTTIP1 (deoxynucleotidyltransferase terminal interacting protein 1)
Homo sapiens, ChEA3 tissue library, all tissues

Content: genes co-expressed with the factor in samples of this tissue

Co-expressed genes (300):
ADRM1, NELFE, SNRPB, PPP4C, EIF6, LMAN2, PRELID1, CFL1, OAZ1, AURKAIP1, SLC25A31, PHLDA2, BANF1, ADISSP, NUDC, XAGE1A, MIF, MRPL12, RBM42, AP2S1, TUFM, CYC1, THOC3, PHB1, POLR2E,
XAGE1B, PSMD8, FKBP1A, DRAP1, RAB5IF, CCDC124, STOML2, RUVBL2, CNPY3, FOSL1, TIMM13, BCAP31, RNPS1, NAA10, CHCHD2, FADD, GADD45GIP1, TAGLN2, POP7, TPD52L2, SIVA1, SCAND1, PDCD2L, STX10, MRPS34,
EIF5A, PRDX4, BCKDK, NOC4L, DDX39A, DTYMK, PSMD13, SELENOH, LSM4, MRPL37, AATF, SNX17, GET3, TSPO, TOMM34, BRMS1, MRPS15, SGTA, RNF167, EBNA1BP2, DDX4, CSNK2B, PLP2, BABAM1, AC004381.6,
PFN1, GPX4, SSNA1, RPL8, EIF4EBP1, PDAP1, MLF2, SNRPA, MRPL14, IFRD2, RPSAP40, TRIR, MYDGF, PSMA7, PPP1CA, C1QBP, KATNB1, GPX1, PSMB7, KEAP1, MAF1, S100A11, UBE2M, MANBAL, TK1,
CCDC86, RPS5, CAPZB, AAMP, UBE2S, CLIC1, RP11-583F2.6, TRAPPC1, PPM1G, NME2, FN3KRP, PPP1R14B, MRPL4, SLC25A11, CST2, NUBP2, TWF2, SF3B4, ZDHHC16, SLC52A2, DNPH1, MRPS2, TMEM147, EIF3G, CDC37,
UBTD1, PLIN3, FAM50A, SMARCB1, EMC6, XKR8, POLD2, PLAU, SHARPIN, TMED9, CATSPER1, HMGA1, ERGIC3, RNF5, S100A16, MRPL55, ARF1, EDF1, RPS19BP1, BAK1, PSMD4, ZCWPW1, PSME3, NDUFB11, PXN,
SUPT4H1, MAPKAPK3, WDR18, NT5C, MTMR14, FRAT2, CAVIN3, COMMD5, CCT4, PSMD2, PPIA, SRM, S100A4, ARL6IP4, LAMTOR1, MDH2, UBXN1, NHP2, MRPS26, IMPDH1, DAP, SHKBP1, SPATA22, MSRB1, MRPL58,
YIF1A, NDUFA8, ZFPL1, RNF181, MRPL28, SUMO3, MYEOV, PPP1R11, POLR2J, COPE, ITPA, SIGMAR1, TNFRSF12A, JTB, IKBKG, FARSA, ARL2, CCT6A, MTX1, SHISA5, SPR, RP11-34P13.15, CDC34, CPNE1, INCA1,
SLCO4A1, RALY, USP39, METTL26, PSMD10, NPM3, DYNC2I2, AP2M1, C19orf33, CCT7, CST1, UBAP1, TSEN34, TUBB4B, TPM3, HM13, MRPL2, ARPC1A, NRBP1, TOMM40, RAB1B, TMEM109, MAEA, GPS1, TALDO1,
HCFC1R1, COX8A, AUP1, ENPP7P6, NCLN, LAGE3, TUBG1, UBB, DEDD2, SIRT6, PRPF31, RAD51AP2, VASP, GZMM, ZNRD2, ARF5, RPS15, NDUFS6, PTTG1IP, TNFRSF1A, SEC13, ACTB, S100A10, YIF1B, CCT3,
KLF16, POLR2L, DMRTC2, UBE2SP2, SNRPC, RAB5C, UBE2I, NDUFS8, ACOT7, ZDHHC12, C5orf47, MRPS24, PSMB1, CDC20, CIAO2B, MRPL34, COASY, MRPL49, PCBP1, SLC39A1, SCO2, STRA13, EMP3, DDX49, PYCR2,
HAUS7, TSSC4, RPL18, NSFL1C, CIB1, ACOT8, SMC1B, PEF1, AGTRAP, EXOSC4, PDLIM7, SURF2, SZRD1, TIMM23, MSN, PUF60, PLEK2, PFN1P10, POLE4, PRCC, RP11-51L5.2, MCRIP1, PQBP1, TUSC2, BMP4
